Organism: Homo sapiens
Source: Harmonizome dataset HPO Gene-Disease Associations
Set type: phenotype
Association: gene-phenotype associations by mapping disease genes to disease phenotypes
Measurement: association by data aggregation

Genes (78):
ABCA12, ABCB4, ADAMTS2, AIMP1, ARHGAP31, ATP8B1, BCR, BRAF, BSND, CLCNKA, CLCNKB, COL1A1, COL1A2, COL3A1, COL5A1, COL5A2, CRKL, DHCR7, DOCK6, DOK7, EOGT, ESCO2, FANCB, FIG4, FLNB,
FLVCR2, GBA1, HDAC8, HOXD13, HRAS, HYLS1, IGHMBP2, ITGB4, KCNJ1, KIF7, KRAS, LMNA, MAP2K1, MAP2K2, MAPK1, MYH7, NIPBL, NOTCH1, PEX1, PEX10, PEX11B, PEX12, PEX13, PEX14, PEX16,
PEX19, PEX2, PEX26, PEX3, PEX5, PEX6, PLEC, PNPO, PTH1R, RAD21, RAPSN, RBPJ, RNU4ATAC, RPS19, SARS2, SF3B4, SHH, SLC12A1, SLC17A5, SLC26A3, SLC27A4, SMC1A, SMC3, STRADA, TINF2,
TMEM70, TSHR, ZMPSTE24

Gene set: premature birth
The birth of a baby of less than 37 weeks of gestational age. (Human Phenotype Ontology, HP_0001622)
Link: http://compbio.charite.de/hpoweb/showterm?id=HP:0001622
